# gracilis anticus

Organism: Mus musculus
Source: Alliance of Genome Resources curated wild-type expression
Aspect: anatomical structure

Genes expressed here (3):
- Actn2 (actinin alpha 2): (TS23, immunohistochemistry) PMID:11988168
- Gap43 (growth associated protein 43): (TS27, immunohistochemistry) PMID:11988168; (TS24, immunohistochemistry) PMID:11988168
- Itga7 (integrin alpha 7): (TS23, immunohistochemistry) PMID:11988168

Identifier: EMAPA:36232
Parent terms: is a gracilis muscle
